GO Biological Process GeneRIF
Organism: Danio rerio
Source: FishEnrichr
Each entry lists genes linked to the term through PubMed papers that mention both.

## branched-chain amino acid catabolic process (GO:0009083)
Genes: rpe65c, mtor, rps19, esco2, dbt, cacna1ab, tp53

## branched-chain amino acid metabolic process (GO:0009081)
Genes: rpe65c, mtor, rps19, esco2, dbt, cacna1ab, tp53

## branching morphogenesis of a nerve (GO:0048755)
Genes: 192346, anos1a, tnr, unc5b, sema5a, unc119a1, robo2

## butyrate catabolic process (GO:0046359)
Genes: cat, sod1, aldh7a1, gabrb2a, bdh2, hmox1a

## cAMP biosynthetic process (GO:0006171)
Genes: npr2, pth4, 192346, mapk1, mapk3, nr4a2b, nr4a3, gper1

## cGMP biosynthetic process (GO:0006182)
Genes: npr2, pde6c, gper1, nos1, eml1, cngk

## cGMP catabolic process (GO:0046069)
Genes: npr2, pde6c, gper1, nos1, eml1, cngk

## calcium ion transport (GO:0006816)
Genes: rho, trim63a, fgf23, kif3a, nkd1, foxo1a, ppp3ca, tpcn2

## canonical Wnt signaling pathway (GO:0060070)
Genes: gpc4, wnt5b, wnt8a, wls, wnt3, wnt3a, wnt9a

## carbohydrate phosphorylation (GO:0046835)
Genes: tie1, olfm1a, olfm1b, pomk, stk11

## cardiac atrium development (GO:0003230)
Genes: nppb, nr2f1a, nkx2-5, nppa, tfpi2

## cardiac conduction (GO:0061337)
Genes: tmem65, nkx2-5, kcnh6a, rnf207b, id4, 192346

## cardiac conduction system development (GO:0003161)
Genes: tmem65, rap1gapa, 192346, nkx2-5, gnb5b, id4, popdc2

## cardiac muscle cell action potential (GO:0086001)
Genes: kcnh6a, hspb7, hs3st1l1, rnf207b, smyd1b, plekha7a

## cardiac muscle cell proliferation (GO:0060038)
Genes: serpine1, notch1a, ppardb, dusp6, kdm6ba, kdm6bb, wwtr1

## cardiac muscle tissue morphogenesis (GO:0055008)
Genes: tbx5a, isl1a, nkx2.7, nkx2-5, kdm6ba, kdm6bb, wwtr1

## cardiac myofibril assembly (GO:0055003)
Genes: rap1gapa, ttn.2, smyd1a, erbb2, rbm24a, mybpc2b, hs3st1l1, smyd1b

## cardiac neuron development (GO:0060959)
Genes: sox10, smn1, pgk1, qtman, chd7

## cardiac septum development (GO:0003279)
Genes: chsy1, crip2, npnta, cemip2, has2, bmp4

## cardiac ventricle development (GO:0003231)
Genes: tbx5a, erbb2, kdm6ba, kdm6bb, nrg1

## cardiac ventricle formation (GO:0003211)
Genes: tbx5a, erbb2, kdm6ba, kdm6bb, nrg1

## cardiac ventricle morphogenesis (GO:0003208)
Genes: tbx5a, vdra, nkx2-5, kdm6ba, kdm6bb, hmox1a

## cardiovascular system development (GO:0072358)
Genes: nppb, vegfaa, nppa, zbtb16a, wwtr1

## cartilage condensation (GO:0001502)
Genes: scfd1, loxl3b, barx1, col11a2, disp1

## cartilage development involved in endochondral bone morphogenesis (GO:0060351)
Genes: gpc4, wnt5b, wls, fam20b, xylt1, wnt9a

## cation transport (GO:0006812)
Genes: aqp1a.1, hif1ab, dzip1l, slc30a10, atp2c1, cngk

## caudal fin morphogenesis (GO:0035143)
Genes: wnt8a, gja1b, ctnnb1, shha, serpinh1b, fn1b, pcgf1

## cell dedifferentiation (GO:0043697)
Genes: serpine1, id2a, tbx2b, notch1a, fn1b, sox4a

## cell differentiation in spinal cord (GO:0021515)
Genes: vangl2, tgfb1a, scrib, prune2, fzd3a, ezh2

## cell fate specification (GO:0001708)
Genes: sox10, fli1, lef1, cbfb, sox5, runx3

## cell migration in hindbrain (GO:0021535)
Genes: nherf1a, rfng, sgca, lrrk2, rac3b

## cell migration involved in sprouting angiogenesis (GO:0002042)
Genes: npas4b, LOC101883726, dll4, trpc1, npas4a

## cell morphogenesis involved in differentiation (GO:0000904)
Genes: pth4, 192346, smad2, mecp2, ranbp9

## cell proliferation in forebrain (GO:0021846)
Genes: dre-mir-9-1, shha, rax, vegfaa, zdhhc16a, nr3c1, yap1, grna

## cell proliferation in hindbrain ventricular zone (GO:0021923)
Genes: lgr6, tp53, lgr4, klf8, met

## cell redox homeostasis (GO:0045454)
Genes: atp5if1a, tp53, selenoh, gpx4a, gpx4b, gfer

## cell volume homeostasis (GO:0006884)
Genes: lepa, pdx1, gpx4a, gpx4b, kcnb1, lepb, kcng4b, lepr

## cell-cell adhesion (GO:0098609)
Genes: vclb, cdh1, flot2a, cdh5, vcla, flot1a, svep1, esama

## cell-cell junction maintenance (GO:0045217)
Genes: ctnna1, tal1, nsfa, stx16, akap12b, sox9b

## cell-cell signaling (GO:0007267)
Genes: vclb, efnb1, cdh5, vcla, sb:eu779, wwtr1

